positive regulation of hair follicle development
Homo sapiens, miEAA, miRPathDB GO Biological process mature

microRNAs (1):
- hsa-miR-148a-3p
